Organism: Homo sapiens
Source: UniBind robust binding sites (part 3 of 4)
Method: ChIP-seq peaks with a well-placed motif match, within 1000 bases of a transcription start site; from most of the collection's experiments

Genes with a site, most supported first, continued:
ENSG00000285030, TMPO, ENSG00000280088, GAS2L3, RNU6-172P, IGF1, UQCC6, GLT8D2, ENSG00000216285, NFYB, ALDH1L2, POLR3B, RPL30P12, SELPLG, RPL31P49, MYL2, ALDH2, ENSG00000258159, AC078880.3, AC078880.4, AC078880.2, AC012157.3, LINC00173, AC125603.1, RFC5,
AC131159.1, RN7SL508P, RPS20P31, AC003982.1, AC069234.5, AC069234.3, MIR4700, C12orf43, HPD, PSMD9, ENSG00000256950, AC069503.4, BCL7A, AC069503.1, VPS33A, ENSG00000256861, ZCCHC8, KNTC1, ENSG00000256044, OGFOD2, ABCB9, PITPNM2, MPHOSPH9, SBNO1-AS1, SNRNP35,
TMED2, ENSG00000247373, ENSG00000278861, AC068790.3, AC026358.1, UBC, MIR5188, BRI3BP, ENSG00000280398, ENSG00000255595, ENSG00000286386, LINC02347, LINC02372, LOC105370061, ENSG00000256581, AC063926.1, ENSG00000256810, AC140118.2, ENSG00000279113, PGAM5, NANOGNBP2, AC026786.2, ENSG00000279924, ENSG00000279730, PSPC1P1,
ENSG00000231184, LINC01072, RPSAP54, ENSG00000271250, H2BP6, LINC00362, SDAD1P4, LOC124903135, TNFRSF19, ENSG00000225674, MIR2276, SPATA13, ATP12A, ENSG00000279550, ELOBP1, RNU6-78P, ENSG00000180803, ENSG00000234706, ENSG00000233963, RPS3AP44, AL159978.1, ENSG00000289827, EEF1A1P3, MTUS2, UBL3,
ENSG00000236258, B3GLCT, ENSG00000277319, ENSG00000229715, STARD13, STARD13-AS, NBEA, DCLK1, SPART-AS1, ENSG00000215486, RN7SKP1, ENSG00000287477, ENSG00000274317, UFM1, LINC00571, ENSG00000279025, ENSG00000225350, LHFPL6, ENSG00000215483, WBP4, OR7E36P, RNU6-74P, RPS28P8, AL157932.1, DGKH,
ENSG00000229928, ENSG00000276569, RPL36P19, ENSG00000280060, ENSG00000280357, SNORA31, COG3, ENSG00000232786, ENSG00000237876, ZC3H13, CPB2-AS1, RUBCNL, RNU2-6P, LINC01198, ESD, AL392048.1, LPAR6, RCBTB1, MIR16-1, ENSG00000274878, MIR15A, INTS6, INTS6-AS1, MIR4703, RNY1P6,
ENSG00000279677, ATP7B, ALG11, NEK5, NEK3, ENSG00000217576, ENSG00000291255, SUGT1-DT, AL159156.1, RNU7-88P, EIF4A1P6, LINC00358, LINC00395, HNRNPA3P5, ENSG00000288330, ENSG00000178734, ENSG00000287018, ENSG00000225579, AL138957.1, ENSG00000226670, RNA5SP33, RBM26, RBM26-AS1, AL158064.1, ENSG00000237099,
ENSG00000224188, MTND5P3, AL354994.1, AL445207.1, ENSG00000234660, ENSG00000271395, RNA5SP34, BRK1P2, RNU4ATAC3P, ENSG00000229287, MIR548AS, ENSG00000282993, ENSG00000224394, RNA5SP35, LINC00557, CLDN10-AS1, AMMECR1LP1, OXGR1, MBNL2, IPO5, AL445223.1, RPL7L1P12, DOCK9, RN7SKP9, LOC107984574,
ENSG00000234354, ENSG00000237082, MIR2681, ENSG00000279702, FGF14, LOC107984588, SLC10A2, RPL7P45, ENSG00000275502, DAOA-AS1, LINC00343, RPL35P9, AL138689.1, AL354741.1, AL157762.1, MYO16-AS1, ENSG00000236053, AL355974.1, ENSG00000225760, LOC124900341, LINC01070, AL139384.2, AL136221.1, ENSG00000226158, ENSG00000229723,
NF1P10, ENSG00000290346, NBEAP5, OR4N2, ENSG00000258541, OR4K1, ENSG00000196383, OR4K14, OR4N5, ENSG00000259074, OR11H4, AL356019.1, ENSG00000238344, CCNB1IP1, RNASE10, NDRG2, AL161668.4, ZNF219, TMEM253, OR5AU1, LOC100129923, LINC00641, HNRNPC, RPGRIP1, SNORD9,
ENSG00000241035, ENSG00000256081, OR4E2, TRAV25, TRAV35, TRAV38-1, TRDD1, TRDD2, TRDJ2, TRAJ50, TRAJ31, TRAJ30, TRAJ17, TRAJ16, TRAJ2, TRAJ1, OXA1L-DT, PABPN1, ENSG00000157306, ENSG00000273618, JPH4, AL136419.2, DHRS4, DHRS4-AS1, AL136295.6,
DHRS1, AL161663.2, NOVA1-DT, AL110292.1, RPS27AP4, FOXG1, LINC01551, ENSG00000258107, RPL12P5, RPL27P1, COCH-AS1, AP4S1, HEATR5A, GPR33, AL161665.1, NPAS3, BAZ1A, SRP54, ENSG00000258704, INSM2, LOC124900348, LINC00609, ENSG00000289098, RNU7-93P, AL359233.1,
AL392023.2, GEMIN2, LOC105370460, ENSG00000286099, LRFN5, AL442163.1, LINC02307, LOC105370473, DOCK11P1, RRAGAP1, FKBP3, FANCM, ENSG00000257900, ENSG00000258392, RPL32P29, RPL36AL, MGAT2, AL139099.1, KLHDC1, TMX1, AL358332.1, RNU6-301P, GNG2, AL358333.3, ENSG00000258981,
AL352979.2, AL365295.2, AL163953.1, MIR5580, GMFB, GCH1, AL355073.2, ENSG00000243388, ENSG00000258856, LINC00216, DAAM1, ENSG00000288928, ENSG00000258964, HIF1A-AS3, ENSG00000258995, AL136038.2, WDR89, AKAP5, GPX2, LINC02324, ENSG00000214759, EIF1AXP2, AL391261.4, AL049835.1, GARIN2,
ARG2, RN7SL369P, AL133370.1, ENSG00000258531, DCAF5, ENSG00000280073, SRSF5, RNU2-51P, ADAM20P1, RNU6-659P, AL357153.2, RN7SL77P, ENSG00000258689, AC004817.2, SIPA1L1-AS1, RN7SL683P, SIPA1L1, LOC124903342, RBM25, ENSG00000258813, ENSG00000259109, AC005280.1, AC005280.2, ENSG00000285006, AC006146.1,
COQ6, FAM161B, RN7SL530P, ENSG00000258513, VSX2, AC005519.1, AC005479.2, ISCA2, JDP2, ENSG00000242951, ENSG00000271423, CIPC, ENSG00000259164, AC007375.3, RN7SL587P, ENSG00000258829, ENSG00000259106, ENSG00000242163, STON2, ENSG00000258718, ENSG00000259035, AL357172.1, AL049775.3, LINC02328, ENSG00000258538,
EML5, AL138478.1, ENSG00000258380, ENSG00000259050, CALM1, DGLUCY, LOC124903436, LINC02287, ITPK1-AS1, ENSG00000241499, SERPINA12, ENSG00000273259, AL390254.1, SNHG10, SCARNA13, TCL1A, BDKRB1, AL162151.3, AL160313.2, EVL, BEGAIN, LINC00523, MEG3, SNORD113-2, SNORD113-6,
SNORD113-7, SNORD113-9, SNORD114-5, ENSG00000200832, SNORD114-9, SNORD114-10, SNORD114-22, SNORD114-21, SNORD114-23, SNORD114-24, SNORD114-28, SNORD114-29, MIR412, MIR369, MIR410, MIR409, AL355836.4, PPP2R5C, ENSG00000259088, ENSG00000259161, ENSG00000259013, MOK, RPL21P13, EIF5, LOC124900347,
RN7SL634P, ADSS1, IGHV1-12, IGHV3-20, IGHV4-28, IGHV3-30, IGHVII-33-1, IGHVIII-38-1, IGHVII-44-2, IGHV3-57, ENSG00000199480, IGHVII-60-1, IGHV3-62, ENSG00000223506, ENSG00000253820, AC023310.4, LINC01193, NBEAP4, ENSG00000258712, ENSG00000276141, ENSG00000290399, NDN, SNRPN, SNORD108, ENSG00000224078,
ENSG00000223628, MIR4715, LOC124900363, GABRB3, AC144833.1, AC021979.2, ENSG00000274814, ENSG00000285035, ENSG00000103832, MIR211, KLF13, ENSG00000259358, ENSG00000259686, ENSG00000259287, CHRM5, ENSG00000243094, EMC7, PGBD4, TUBAP11, LOC105370764, ENSG00000259665, ENSG00000259217, TMCO5A, ENSG00000259380, AC113146.1,
ENSG00000259269, ENSG00000276107, ENSG00000278621, GPR176, ENSG00000259389, IVD, AC020659.2, MIR627, ZNF106, SPCS2P1, RN7SL487P, WDR76, GAPDHP55, AC009996.1, ENSG00000259338, AFG2B, SEMA6D, LOC124900354, ENSG00000259572, AC092078.1, ENSG00000287439, MYEF2, CTXN2, CEP152, ENSG00000259700,
ENSG00000259602, ENSG00000259500, AC022306.3, AHCYP7, ENSG00000279665, MIR7973-1, MIR7973-2, LYSMD2, ENSG00000259556, ENSG00000289025, RPS13P8, GNB5, ENSG00000259577, MYO5C, ENSG00000231169, MYO5A, WDR72, ENSG00000259669, RSL24D1, MNS1, ENSG00000279683, AC010999.1, TCF12, HNRNPA3P11, SNORD13D,
AC025271.3, MTND4LP23, MTND3P12, MTCO3P23, MTND5P32, LIPC, AC084781.1, ENSG00000282100, RNA5SP396, RPS3AP6, RPS10P22, ICE2, RORA-AS1, AC107905.1, LINC02349, ENSG00000259370, RPS27L, ENSG00000259459, USP3, USP3-AS1, SNX1, ANKDD1A, SNORA24B, DPP8, MAP2K1,
SNORD18C, SNORD16, SNORD18B, ENSG00000280554, SMAD3, SMAD3-AS1, MAP2K5, RPLP1, AC009269.4, THSD4, ENSG00000243568, ENSG00000260173, MRPS15P1, LOXL1-AS1, STRA6, ARID3B, CYP1A2, NIFKP4, COMMD4, CIMAP1C, AC027243.2, ENSG00000259565, ENSG00000261303, MORF4L1, MIR184,
ENSG00000288592, ARNT2, RNU6-380P, MESD, ENSG00000279834, ENSG00000237550, UBE2Q2P2, ENSG00000259315, BNC1, ENSG00000254779, LOC105370947, ENSG00000291159, ENSG00000259270, LOC727751, LINC01584, LOC124900360, LOC105370954, MRPS11, MRPL46, LINC00928, ENSG00000259441, SEMA4B, GABARAPL3, VPS33B, VPS33B-DT,
AC068831.6, ENSG00000284946, ENSG00000258739, ENSG00000258647, FAM174B, ENSG00000258527, ENSG00000272888, ENSG00000289200, ENSG00000288872, ENSG00000289017, AC110023.1, LOC105370997, AC024337.2, NR2F2, AC087477.4, ENSG00000259228, LINC02244, DNM1P46, ENSG00000259430, ENSG00000259205, LOC102723335, ENSG00000259381, ENSG00000279970, ENSG00000278995, MRPL28,
RAB11FIP3, AC120498.8, ENSG00000219274, JPT2, ENSG00000278987, FAHD1, AL031722.1, MLST8, RNPS1, TEDC2-AS1, AC106820.4, KCTD5, AC004494.1, AC012676.4, HMOX2, CDIP1, RNU6-328P, RBFOX1, AC074052.2, LINC01195, MTND5P33, MTND4LP24, ENSG00000262322, MTND3P13, ENSG00000229917,
APOLTP, AC007216.3, LOC124900383, AC009134.1, PDXDC1, MIR1972-1, RPS15A, AC099518.6, CLEC19A, ENSG00000279747, GDE1, GP2, UMOD, AC008551.1, DNAH3, LDAF1, ABCA15P, AC005632.6, IGSF6, LOC105371129, CDR2, CDR2-DT, AC009021.2, AC127459.1, COG7,
LOC124903667, LINC02194, AC008731.1, ARHGAP17, AC008741.1, IL21R, NPIPB8, ENSG00000281348, MVP, ENSG00000238045, TAOK2, LOC112694756, SEPHS2, FBRS, ITGAM, VN1R65P, ENSG00000261475, ENSG00000260087, NAMPTP3, C2orf69P4, RARRES2P10, ENSG00000259996, C2orf69P1, RNA5SP410, LINC02167,
RNA5SP411, ENSG00000279666, ENSG00000261725, RNA5SP425, ENSG00000259918, ENSG00000260450, AC023813.1, ENSG00000280131, ZNF423, ENSG00000279356, RNY4P3, BRD7, AC007493.2, LOC124903770, CYLD, CYLD-AS1, MIR3181, AC025810.1, LOC105371256, ENSG00000260887, LOC124903784, ENSG00000261804, ENSG00000280027, ENSG00000252569, AC106738.1,
AC109462.3, AC026461.3, CFAP69P1, RPL23AP91, CIAPIN1, COQ9, MTCH2P3, ENSG00000261151, RN7SL645P, RNU6-269P, RNU6-1110P, AC009118.1, GINS3, AC009118.2, ENSG00000261278, RPS15AP34, ENSG00000260658, CDH5, NAE1, NOL3, ENSG00000262691, AC027682.4, ENSG00000289164, AC020978.3, RNU4-36P,
AC126773.6, RNU7-42P, VPS4A, NOB1, SNORA62, WWP2, RPS27P26, CMTR2, TAT, ENSG00000279592, IST1, PKD1L3, ATP5F1AP3, ZFHX3-AS1, AC004943.1, RNU7-71P, AC087565.2, PSMD7-DT, ENSG00000279100, LOC124900382, CFDP1, AC009163.7, AC009163.6, ENSG00000287194, AC010528.1,
MON1B, AC009159.2, LINC01228, DYNLRB2, ENSG00000259867, CMC2, CMIP, ENSG00000260682, HSD17B2, AC009063.1, MBTPS1, ATP2C2-AS1, CRISPLD2, AC025280.1, COX4I1, EMC8, MIR6774, AC092723.4, ENSG00000279142, AC010536.2, ZC3H18, ENSG00000289151, DBNDD1, DRC4, LOC124903889,
ENSG00000279562, ENSG00000279340, AC090617.2, AC090617.1, MIR1253, hsa-mir-1253, OR1G1, SPATA22, ANKFY1, PELP1, PELP1-DT, RPS12P29, PFN1, NUP88, RPAIN, AC004148.1, SPICP3, ENSG00000289977, SNORD10, ENSG00000262492, AC129492.2, ALOXE3, AURKB, RANGRF, SLC25A35,
KRABD2, STX8, AC027045.2, RPS27AP1, MYH4, ENSG00000264176, ENSG00000279542, MIR744, AC005244.2, MYOCD-AS1, SNORA74, AC005703.7, AC005703.4, FBXW10B, ENSG00000233090, ENSG00000237057, PIGL, USP32P1, MIEF2, ENSG00000290659, ENSG00000273018, ENSG00000235672, EPN2-AS1, ENSG00000227078, LOC105371574,
SLC47A1, ENSG00000266079, MTND2P12, NMTRQ-TTG12-1, ENSG00000225681, SPECC1, ENSG00000214832, ENSG00000232889, ENSG00000187870, DHRS7B, PDLIM1P2, AC068418.2, LOC124903956, KSR1, ENSG00000263368, ENSG00000266306, SLC46A1, RSKR, AC005726.1, SUPT6H, SDF2, SNORD42B, NEK8, AC024619.1, ENSG00000239256,
ENSG00000263370, AC104564.5, LOC124900394, LOC100421100, AC104984.5, ENSG00000264958, AC005562.1, LOC101927093, CRLF3, RNU6-298P, AC130324.2, AC130324.3, MIR4733, ENSG00000265863, UTP6, ENSG00000265125, ENSG00000263435, AC004147.3, ENSG00000264174, RFFL, ENSG00000267744, ENSG00000267312, ENSG00000267046, RASL10B, CCL5,
ENSG00000275613, AC243773.2, RPS2P49, ACACA, ENSG00000275839, MIR378J, ENSG00000244086, AC006441.1, PLXDC1, RPL19, PSMD3, CCR7, KRT222, ENSG00000264058, KRT25, KRT10, KRT40, KRTAP3-2, KRTAP1-4, KRTAP1-3, KRTAP1-1, ENSG00000248807, KRTAP16-1, KRT31, KRT37,
KRT42P, KLHL11, AC099811.1, EZH1, MIR2117HG, MIR2117, WHSC1L2P, CFAP97D1, MEIOC, AC091152.2, LINC02210, LINC02210-CRHR1, CRHR1, CR936218.2, ENSG00000289729, ENSG00000262879, AC040934.1, SKAP1-AS2, HOXB9, ENSG00000241788, MIR6165, AC005920.2, RPL7P48, AC015943.1, STXBP4,
MMD, TMEM100, PCTP, AC004584.1, ENSG00000285930, ENSG00000279207, OR4D2, RNF43, RNVU1-34, RNU6-518P, TRIM37, LOC124904039, PRR11, SKA2, MIR4729, DHX40, LOC100996660, AC025048.7, USP32, SEPTIN7P12, LOC107984970, RPL23AP74, BCAS3-AS1, AC005884.2, TBX4,
LOC100996361, EFCAB3, AC005972.3, ENSG00000271919, AC015923.1, ENSG00000271749, LOC105371856, SNORD104, SNHG25, SNORA50C, ENSG00000281311, AC037487.1, ENSG00000266076, ENSG00000266707, ENSG00000289587, CACNG5, LOC124900398, AC005332.3, PRKAR1A, ABCA8, SEC24AP1, ABCA6, ABCA10, ENSG00000289371, AC118653.1,
ENSG00000288605, SSTR2, ENSG00000264860, ENSG00000265469, AC032019.1, RNA5SP448, RAB37, CD300LF, CDR2L, JPT1, MIR4738, AC087289.4, RNU6-227P, SEC14L1, SEPTIN9, SEPTIN9-DT, AC021683.5, ENSG00000279600, TMEM235, RN7SL454P, RBFOX3, AC100791.1, ENSG00000279692, ENSG00000279066, ROCK1P1,
AP000915.2, AP001178.3, LOC124904380, AP005136.3, RNU6-340P, MYOM1, LINC01895, RN7SL39P, MIR3976HG, MIR4317, LINC01387, AP005202.1, ENSG00000279479, AP005210.1, AP005062.1, SLC25A51P2, AC006566.2, AP005432.1, LINC02856, AP005271.1, ENSG00000266470, AP001180.4, LINC01255, AP001109.1, MIR7153,
GNAL, AP005137.2, ENSG00000266995, AP005264.3, ENSG00000267570, AP002439.1, LDLRAD4-AS1, LDLRAD4, CXADRP3, LINC01444, RPL21P128, RNU6-120P, ENSG00000263748, RPL34P32, GATA6, CABLES1, AC090772.2, TTC39C, ENSG00000265750, RNA5SP452, AC007922.3, PSMA8, TAF4B, AC007996.1, U3,
ENSG00000266549, LOC105372041, AC006249.1, AC117569.1, MIR302F, ENSG00000279734, DSC2, DSG2, AC021549.1, AC022960.2, RNF125, ENSG00000263917, RNA5SP453, MEP1B, ENSG00000215492, DTNA, AC116447.1, ZNF24, ENSG00000279074, GALNT1, AC090229.1, MIR3929, RPRD1A, RN7SKP182, LOC101927879,
RPL17P45, ENSG00000286328, AC087683.2, AC087683.3, RNA5SP454, ENSG00000278933, AC110014.1, MIR4319, ENSG00000279319, SLC14A2, AC091151.5, PSTPIP2, AC012254.3, IER3IP1, ENSG00000267228, MIR4527HG, MIR4743, MIR4744, ENSG00000274930, AC016383.2, MBD2, DYNAP, ENSG00000267112, LINC01929, TCF4-AS1,
ENSG00000267325, AC022031.1, LINC01416, AC009271.1, LOC124904382, RNU6-742P, NEDD4L, AC105105.3, LOC105372146, RNU6-219P, RPLP0P12, PMAIP1, AC090377.1, ENSG00000290562, ENSG00000243256, CDH20, ZCCHC2, ENSG00000279236, BCL2, VPS4B, SERPINB13, ENSG00000289724, AC022035.1, AC096708.3, ENSG00000266304,
ENSG00000265698, ENSG00000288828, GTSCR1, AC090415.2, LOC105372188, SPPL3P1, ENSG00000265946, ENSG00000265352, AC027458.1, AC069114.1, CBLN2, AC023301.1, AC090398.1, CYB5A, ENSG00000266774, AC012101.1, ENSG00000287295, AC090338.1, AC103808.1, RNU6-346P, LOC124900408, AC123786.1, AC087399.1, ENSG00000279397, AC068473.5,
TXNL4A, ADNP2, AC139100.1, PARD6G, ENSG00000282508, SHC2, DAZAP1, SGTA, THOP1, AC006130.3, EEF2, CREB3L3, MPND, ENSG00000233270, SAFB2, SAFB, SH2D3A, XAB2, PET100, ENSG00000268400, CD320, OR1M1, ENSG00000290719, ZNF699, ENSG00000270614,
ZNF177, ZNF560, AC008567.2, ZNF562, ENSG00000267741, AC011511.3, ENSG00000289985, ZNF700, ENSG00000267179, ENSG00000214189, ENSG00000290812, ENSG00000237273, RPS29P23, AC010422.4, FBXW9, MIR6515, DCAF15, PRKACA, ADGRE3, ZNF333, OR7A17, HACL2, BRD4, UCA1, CLEC4OP,
LOC729654, C19orf44, AC008764.3, AC008764.2, AC010319.5, ENSG00000273654, KLHL26, RN7SL70P, GATAD2A, ENSG00000267693, ENSG00000274033, ENSG00000269012, CPSF6P1, BRI3BPP1, ENSG00000269837, ENSG00000269107, ENSG00000283201, AC092329.4, ENSG00000275201, ENSG00000276030, ENSG00000283403, LOC100420587, AC008991.1, RNA5SP470, ENSG00000267014,
UQCRFS1, UQCRFS1-DT, AC007786.2, AC007786.3, RPL9P32, AC008507.2, AC008507.4, ZNF536, AC005597.1, AC011507.1, ENSG00000261316, RPL21P131, KCTD15, RN7SL150P, ENSG00000239253, RPS4XP20, ENSG00000248830, AC020910.2, ZNF181, AC020910.5, ENSG00000271109, ENSG00000280106, COX6B1, RN7SL402P, ENSG00000280023,
ZFP14, ZNF850, ZNF850-DT, ZNF790, ZNF585B, ZNF793, ZNF793-AS1, ZNF781, AC093227.3, YIF1B, GMFG, SAMD4B, AC011445.2, ENSG00000288919, PLEKHG2, ENSG00000288770, RPS29P25, ENSG00000269519, ENSG00000268088, VN1R96P, RNU6-195P, ITPKC, COQ8B, CYP2G1P, RN7SL718P,
DNAJC19P2, CEACAM6, TEX101, ZNF575, RN7SL368P, ZNF234, ENSG00000289428, CEACAM20, RNU6-611P, ERCC2, EML2, MIR642A, MIR642B, FBXO46, AC007785.1, ENSG00000249210, ENSG00000269014, TPRX1, ELSPBP1, LIG1, GRWD1, SPHK2, RPL18, RASIP1, RPS11,
BCL2L12, IRF3, MIR4751, TMEM277P, ENSG00000269681, ETFB, AC018755.1, ZNF766, ZNF578, AC010332.3, VN1R4, OSTCP3, MIR526A2, MIR518A2, MIR516A2, ENSG00000269842, MIR519A2, OSCAR, ENSG00000240197, ENSG00000276758, NLRP7, AC010327.5, AC010327.7, COX6B2, RFPL4AP1,
AC006116.5, ENSG00000213014, ZIM2-AS1, DUXA, ZNF805, ZNF749, ZNF776, LOC100419847, ZNF324B, SH3YL1, ENSG00000233684, LINC01874, SNTG2-AS1, AC114808.1, ENSG00000289941, AC018685.2, ENSG00000188765, ENSG00000229550, ENSG00000252238, AC010729.2, LINC01247, ENSG00000236172, RSAD2, ENSG00000290050, ID2,
ID2-AS1, ENSG00000213772, AC104794.2, AC092687.2, ENSG00000230952, LINC00570, GREB1, LOC124906141, RNU5E-7P, AC010745.2, AC010745.3, ENSG00000224400, NT5C1B, NT5C1B-RDH14, LOC101928196, ENSG00000213403, LAPTM4A, ENSG00000223734, ENSG00000235411, RNU7-113P, RNA5SP87, ENSG00000234207, ENSG00000228999, PGAM1P6, AC009228.1,
NCOA1, ENSG00000229593, ENSG00000217643, ENSG00000227133, HADHB, SELENOI, ENSG00000145835, PRR30, GTF3C2, GTF3C2-AS2, NRBP1, RNU6-986P, SPATA31H1, PPP1CB, TRMT61B, CLIP4, AC105398.1, ENSG00000288553, MEMO1, AL133243.3, ENSG00000279544, ENSG00000223951, RASGRP3, ENSG00000238038, AC079352.1,
ENSG00000196085, STRN, SULT6B1, RNU6-939P, RNU6-1116P, AC007391.3, ENSG00000235848, ATL2, ENSG00000235586, ENSG00000229692, SOS1, ENSG00000225900, LOC100419512, ENSG00000289013, ENSG00000232202, ENSG00000252804, RN7SL455P, MIR559, RNU4-49P, AC007682.1, RNU6-997P, RNU6-433P, RTN4, ENSG00000290071, AC012358.3,
ENSG00000226702, VRK2, ENSG00000225226, ENSG00000228590, RPL21P33, RNU4-51P, XPO1, MDH1, RPL27P6, AC012368.2, LINC01805, ENSG00000273763, SPRED2, RPS15AP15, RN7SL635P, ENSG00000226819, MEIS1, ENSG00000232046, LINC01812, ARHGAP25, GFPT1, SNRNP27, PCBP1-AS1, AC016700.3, MIR1285-2,
ENSG00000231414, ENSG00000226186, TEX261, LOC105374796, ENSG00000258881, OR7E46P, RPS15AP13, LOC124900538, FBXO41, DUSP11, MTHFD2, RNU6-542P, WDR54, ENSG00000159239, C2orf81, LINC01291, POLE4, ENSG00000226247, AC110614.1, ENSG00000228209, LRRTM4-AS1, ENSG00000290771, MIR4264, MIR8080, ENSG00000223427,
RN7SL201P, LINC01809, DNAH6, DUXAP1, ENSG00000235847, ENSG00000276362, ENSG00000186854, ENSG00000225787, RN7SL113P, GGCX, VAMP8, POLR1A, IMMT, AC009309.1, LOC100419917, RNU2-63P, LOC105374852, KRCC1, SMYD1, RNU6-1007P, FOXI3, ENSG00000290802, IGKJ4, IGKJ3, IGKJ2,
IGKJ1, ENSG00000240040, IGKV4-1, IGKV2-4, IGKV2-10, ENSG00000261522, LOC442028, MTCO3P45, MTCO1P48, AC103563.2, ENSG00000235129, TRIM43B, ENSG00000291126, KANSL3, LMAN2L, ENSG00000230343, ENSG00000270748, RNU7-46P, ENSG00000231822, TSGA10, MITD1, MRPL30, AFF3, ENSG00000204637, HMGN2P22,
LINC01870, MAP4K4, ENSG00000288948, IL1R1, IL33R, ENSG00000231626, LOC105373525, ENSG00000289498, ENSG00000224061, AC016994.1, LINC01885, ENSG00000235325, SULT1C3, LIMS1-AS1, ACOXL-AS1, MIR4435-2HG, ENSG00000225496, ZC3H8, AC012442.2, IL1A, IL1B, XIAPP3, ENSG00000227368, PAX8, RNU6-744P,
AC010982.2, ENSG00000231926, ENSG00000227291, LOC102723413, AC009303.3, MARCO, MTCO3P43, MTATP6P26, MTND5P28, ENSG00000230993, NIFK, TSN, ENSG00000235491, NIFKP9, ENSG00000204399, SAP130, UGGT1, ENSG00000289982, ENSG00000232101, RAB6C, RAB6D, ENSG00000204434, NBEAP2, AC010974.2, ENSG00000279512,
VDAC2P4, RAB3GAP1, ENSG00000201308, UBXN4, ENSG00000237939, AC092620.1, MTND1P27, MTND3P9, MTND4P22, MTND4LP12, MTCO2P5, LOC124906080, ZEB2, TEX41, AC023128.1, ENSG00000276706, AC079163.1, ENSG00000234119, RNU6-1275P, ORC4, ENSG00000281469, MBD5, ENSG00000231079, LYPD6B, RBM43,
RIF1, ENSG00000213197, ENSG00000226338, GALNT13-AS1, MTCYBP9, MTND6P9, LOC107985953, GPD2, ENSG00000283436, ENSG00000213194, RN7SKP281, CYTIP, ACVR1C, UPP2-IT1, CCDC148, RN7SL393P, OR7E28P, ENSG00000213189, ENSG00000226878, AC008277.1, MARCHF7, AC009961.1, RBMS1, LINC01806, PSMD14-DT,
GCG, LOC101929532, GCA, RPL7P61, RNU6-627P, FIGN, ENSG00000237844, GRB14, EIF3EP3, COBLL1, RNA5SP110, SCN3A, GALNT3, AC009495.2, ENSG00000236107, B3GALT1-AS1, LOC124900531, ENSG00000231550, ERICH2, TLK1, HAT1, ENSG00000232555, ITGA6, ALDH7A1P2, LOC100289479,
RN7SL65P, ENSG00000227180, ATF2, AC096649.1, ENSG00000289349, HOXD11, HOXD9, AC092162.2, RNA5SP112, AC074286.1, ENSG00000225808, NFE2L2, PDE11A, RNU6-629P, OSBPL6, PLEKHA3, AC009478.1, SCHLAP1, ENSG00000226564, UBE2E3, CERKL, NEUROD1, RNA5SP113, PDE1A, DUSP19,
MED28P3, ENSG00000227227, COL3A1, ANKAR, ENSG00000290089, AC067945.2, LINC01821, LOC124906142, ANKRD44-IT1, AC020718.1, LINC01877, ENSG00000226658, RNU7-45P, MTND5P31, RNU6-440P, AC069148.1, SUMO1, SNORD11, CARF, WDR12, ENSG00000232994, ENSG00000213925, NDUFS1, ENSG00000279220, HMGN1P6,
RN7SKP260, AC010731.2, AC008269.2, MIR2355, AC007879.3, CRYGC, CRYGA, RPSAP27, ENSG00000229127, MIR548F2, AC108066.1, SPAG16, AC068051.1, ABCA12, ENSG00000288791, MREG, AC007557.3, PNKD, PRKAG3, RNU6-642P, ENSG00000236445, MIR375, CFAP65-AS1, CFAP65, TUBA4B,
ENSG00000234446, CT75, CCDC195, DOCK10, AC010735.1, COL4A4, SCYGR3, ENSG00000272237, ENSG00000203387, AC009410.1, LINC01807, LOC124907995, RNY4P19, ENSG00000283451, LINC01907, C2orf72, HTR2B, ENSG00000172799, MIR562, AC064852.1, USP40, UGT1A13P, ENSG00000278593, LOC101927896, ENSG00000231032,
AGAP1-IT1, COPS8-DT, MLPH, RNU6-1333P, AC012485.2, ASB1, AC016999.1, ENSG00000286160, ENSG00000224252, AC145625.1, MIR2467, AC079612.2, ENSG00000219159, DEFB125, ZCCHC3, NRSN2-AS1, NSFL1C, SIRPG, ENSG00000236550, STK35, RPL19P1, PTPRA, RNU6-1019P, PANK2, RNF24,
RPS21P7, AL121890.3, LINC00654, ENSG00000233578, FERMT1, ENSG00000233402, ENSG00000228438, AL353612.1, SNAP25-AS1, TASP1, SEL1L2, AIMP1P1, MACROD2-IT1, KIF16B, SNRPB2, AL034428.1, AL132765.2, RN7SL14P, ENSG00000237259, AL049646.1, SMIM26, ENSG00000284776, RN7SL638P, ENSG00000232136, LOC124904880,
AL117332.1, ENSG00000226405, NKX2-2, ENSG00000278410, AL109807.1, LINC00261, ENSG00000237396, KRT18P3, ENSG00000230492, AL049651.2, ENSG00000279164, LINC01431, CST12P, ENSG00000286270, AL049594.1, GINS1, FRG1CP, ENSG00000291100, ENSG00000282949, LOC110467522, LOC124904986, RNA5SP480, HM13, RNA5SP481, BPIFB1,
CDK5RAP1, ENSG00000288878, ENSG00000231034, TP53INP2, MYH7B, GSS, UQCC1, ERGIC3, AAR2, BLCAP, LINC01746, AL031651.1, AL031651.2, SNORA60, SNORA71E, DHX35, ENSG00000261431, AL023803.3, LINC01734, ENSG00000272407, RN7SL615P, ZHX3, ENSG00000288843, RNU6-743P, L3MBTL1,
ENSG00000277611, RN7SL443P, OSER1, OSER1-DT, HNF4A-AS1, ENSG00000168746, SERINC3, PKIG, AL118522.1, ENSG00000230860, WFDC11, TNNC2, SLC35H1, AL133520.1, RN7SKP33, EYA2-AS1, ENSG00000237423, AL133342.1, ARFGEF2, AL161937.1, LINC01275, CEBPB, CEBPB-AS1, RN7SL672P, MIR645,
PARD6B, ENSG00000275958, AL121902.1, RPL36P1, TSHZ2, AL391097.3, ENSG00000287886, AC006076.1, BCAS1, MIR4756, DOK5, ENSG00000235166, RNA5SP487, AURKA, CSTF1, SPO11, ENSG00000124097, AL354984.1, ENSG00000291067, ENSG00000237121, GNAS, ENSG00000289837, ENSG00000232925, PPP1R3D, AL132822.1,
ENSG00000276627, DNAJC5, UCKL1, AC079801.1, ENSG00000185390, ANKRD30BP1, ENSG00000203616, SAMSN1, ENSG00000235609, RNU6-426P, MIR125B2, RNU1-98P, ENSG00000278181, AP000432.1, ENSG00000244676, ENSG00000230198, ENSG00000215351, AP001117.1, LINC01687, ENSG00000226043, AP000959.1, LINC01684, RNA5SP489, ENSG00000279534, AP001439.1,
LINC00113, ENSG00000178457, HEMK2, AF129075.1, CCT8, AP000240.1, CLDN8, KRTAP22-2, KRTAP20-4, KRTAP21-1, ENSG00000227840, AP000248.1, URB1, ENSG00000256073, OR7E23P, IFNAR2, IFNAR2-IL10RB, ENSG00000223799, IL10RB, IFNAR1, ENSG00000289238, USF1P1, DNAJC28, ITSN1, KCNE1,
RCAN1, AP000688.3, CBR3, CBR3-AS1, AP000692.2, CLDN14, ENSG00000270652, AP001437.1, ENSG00000235701, ENSG00000276873, ENSG00000227406, SH3BGR, LOC124900473, MIR3197, FAM3B, LOC124900472, ZNF295-AS1, RNA5SP492, U2AF1, PDXK, TMEM97P1, ENSG00000213440, MTND5P1, KRTAP12-3, SLX9,
LINC01547, ENSG00000283023, ENSG00000241838, ENSG00000239435, ENSG00000290416, HSFY1P1, ENSG00000283535, IGKV3OR22-2, ENSG00000290931, ENSG00000237438, AC006946.3, RPL31P62, ENSG00000232305, ENSG00000235617, ENSG00000283366, ENSG00000251940, KRT18P62, RN7SL168P, TXNRD2, USP41P, KLHL22, TMEM191A, RNA5SP493, ENSG00000253823, ENSG00000263366,
ENSG00000227710, ENSG00000254308, ENSG00000236323, IGLV6-57, ENSG00000232515, IGLV7-46, ENSG00000232603, ENSG00000253631, ZNF280B, IGLV3-32, FAM230I, LOC124900476, ENSG00000224334, LHFPL7, RPS3AP55, ASPHD2, TFIP11, MIR548J, TPST2, ENSG00000227838, ENSG00000276150, HSCB, CHEK2, RNU6-810P, MTMR3,
RPL36P17, TBC1D10A, AC004832.5, MORC2, RNF185, MIR3928, EIF4ENIF1, RPS26P59, RNU6-201P, ENSG00000275656, AL008723.2, ENSG00000274170, ENSG00000236054, LARGE1, SNORA50B, ENSG00000281295, LINC01643, AL049747.1, MRPS16P3, MTCO2P20, MTATP6P20, MYH9, MYH9-DT, NCF4, ANKRD54,
MIR658, MICALL1, PLA2G6, AL022318.1, SACK1F, MCHR1, JTBP1, CHADL, RANGAP1, CCDC134, ENSG00000213790, LINC01315, TTLL1, PNPLA5, ENSG00000182257, ENSG00000241990, AL121672.1, FP325330.3, LINC01310, ENSG00000214727, MOV10L1, RNU6-409P, CRB3P1, AC023483.1, ENSG00000144455,
ENSG00000236152, AC077690.1, AC018832.1, RNU4ATAC17P, AC034187.1, SRGAP3-AS3, JAGN1, ENSG00000235240, FANCD2P2, MTCO1P5, TSEN2, IQSEC1, NR2C2, RPS24P10, RPS3AP53, ENSG00000226427, EAF1, METTL6, COLQ, AC090945.1, RBISP6, BALR6, MIR4791, ENSG00000231304, FCRL4P1,
THRB, RNA5SP125, RARB, ENSG00000213872, LINC00692, RPL34P11, ENSG00000199927, LOC124906377, TGFBR2, THRAP3P1, SMIM11P2, IGBP1P3, ENSG00000237676, CNOT10-AS1, ENSG00000235424, RNA5SP128, ENSG00000228112, LINC01811, AC123023.1, ENSG00000230067, LINC02033, ENSG00000236165, GOLGA4-AS1, APRG1, VILL,
RNU6-235P, HNRNPA1P21, SLC25A38, AC092058.1, MYRIP, ENSG00000199906, MRPS31P1, ENSG00000234562, ENSG00000231280, RN7SL517P, AC006055.1, ZNF852, ZNF502, SOCS5P3, LARS2, ENSG00000230530, FYCO1, ENSG00000288717, CCRL2, CCR5AS, CRIPTO, ENSG00000283877, VPS26BP1, RN7SL664P, ENSG00000229759

Transcription factor: ONECUT2 (one cut homeobox 2)
